ZNF676 (zinc finger protein 676)
Homo sapiens, ChEA3 tissue library, osteoblast

Content: genes co-expressed with the factor in samples of this tissue

Co-expressed genes (299):
CXCL16, AC005019.2, CTSD, DUX4L32, SLC22A23, ZBTB7C, RP11-147K6.2, AC016582.2, LIAT1, IRX3, NPIPP1, RP11-452D12.1, GLB1L2, FYN, RP11-92C4.4, LRP3, PNMA1, MTND5P10, ANO5, RP11-295K3.1, FAM124A, MT-ND6, KLKB1, DUSP6, PIERCE2,
RPL39P38, FERD3L, MT-ND5, SHISAL1, RPS23P8, GJB2, HLA-DRB7, OSGIN1, MT-ND4, IBSP, SNX18P26, SLC37A1, RP11-803A13.1, GALNS, PTGDR, IGSF8, PCSK1N, AC087499.4, CLBA1, NAGLU, RP11-927P21.4, RBM22P3, GUCY1B2, RNH1, MT-ATP6,
MOB3A, UNC5B, IGHVII-44-3, HLA-DRB8, SPP1, PA2G4P3, C3orf80, CCN6, COL10A1, PLA2G5, MT-CO3, SNORC, HLA-DRB5, RP11-443P15.2, LRRC73, DEFB109A, SLC29A3, RP11-326A19.5, NBPF6, B4GALNT3, RPL12P21, KIAA0319, SPRR2D, EGR2, ZNF646P1,
RP11-296P7.4, MON1B, VCAM1, CYB5D1, ANKRD30BP1, NBEAP3, RP3-347M6.2, TMEM231, MAFG, BLOC1S3, PLBD2, SPX, MPZ, SPAG17, CST6, RP11-34P13.15, CDK20, VMO1, GOLM1, DUXAP8, KB-226F1.4, AL589743.1, RPL36P19, HLA-DRB1, RP11-703I16.3,
ETV1, LRRC37A13P, RAB36, SLC49A3, IFITM10, SRXN1, CEP164, GPR158, KRTAP9-9, POU6F1, LLNLF-173C4.1, CELSR1, HNRNPA1P57, DNM1P33, AC114755.4, RP11-96J15.2, TSSK1B, HSPA9, DUXAP9, LCNL1, RP11-440K22.1, AQP1, ZNF135, PHLDA1, RP11-1212A22.4,
SH3KBP1, DASS-397D15.5, RP11-324H7.1, CREG1, FZD8, CTD-2287O16.1, ZSCAN18, FGF7P1, KRT19P2, RP11-309L24.4, DCSTAMP, SLC22A15, ZNF365, GRAMD4P6, RP1-200G19.1, CNOT7P1, OR7E104P, RP11-182J1.11, RP11-589B3.7, RP11-666A1.4, CXADRP2, NDST2, NF1P7, RP11-342M1.6, ZNF883,
CD74, CYCSP27, RBPJP5, RP5-1168A5.1, CTAGE4, SAMD4B, KRT8P12, RP11-211N8.3, ITPR3, NF1P10, FLYWCH1, APOL1, PLEKHF1, CYP4F35P, RPS24P18, PRCD, HNRNPA3P8, AC007064.25, CYCSP42, FABP5P11, MXRA5Y, SLC1A5, SUMO2P1, ENOX1, MED15P6,
DMRTA2, MYO1D, FTH1P11, RPL21P6, MT-ND2, MTND6P22, LUM, TSC22D1, CH17-262O2.2, RP11-496I2.5, GCLM, ANKRD29, RP11-21C4.4, FAM91A3P, FAM157A, HLA-DRB6, SORCS2, RAI2, LLNLF-176F2.1, XPOTP1, ENPP5, CTD-2021A8.3, IRX5, CELF6, MTRNR2L4,
HLA-DPB1, GPR35, GALNT12, NF1P4, CYP4V2, LGALS13, SMKR1, NPIPB3, ANGPTL5, SDSL, LCA5L, SPATA9, ARHGAP39, PDE4DIPP1, ZMIZ1, FHOD1, TNFSF18, GPAA1, LRP8, RP11-206L10.2, C19orf44, AC093787.1, AC126407.1, CH17-232I21.1, COX6B1P6,
HMGN1P5, ISCA1P2, LA16C-2F2.5, MTND5P23, NDUFA12P1, NF1P3, OR2T10, PABPC1P5, PDCD5P1, RP11-136I13.2, RP11-146D12.5, RP11-219H23.1, RP11-345E19.2, RP11-529G21.3, RP11-529P9.1, RP11-66B24.3, RP4-724P12.1, SERPINA15P, PRYP1, RP11-65J3.6, RP11-321E2.13, MUM1, USP32P3, SEL1L3, SCAMP3,
LURAP1L, SESN2, RP11-846F4.14, RP1-228H13.2, RAB27B, MT-ND4L, GOLGA2P10, SETD6P1, AC138969.4, QRICH2, CFAP206, RP11-164A6.1, RP11-30K9.7, RP11-955H22.2, APCDD1L, MMP14, VN1R42P, TMEM14DP, SIK3, MTND5P13, CLTRN, P2RX6, LA16C-60H5.7, UPP1, DRC11,
NINJ2, INA, DLX6, SLC23A2, RP11-432M8.8, CTD-2119L1.1, MTATP6P2, RP11-536C10.19, MED15P1, HDGFL1, HLA-DRA, DCDC2, ABC12-47964100C23.1, OR2A9P, IL18R1, EEIG1, NUMB, ADO, NSMAF, CXXC5, GTPBP2, LHFPL6, MAN1B1, MT-ND3
